Organism: Mus musculus
Source: Rat Genome Database disease ontology annotations
Further genes annotated only to more specific terms: 4726
Evidence codes: IAGP association of genotype and phenotype; ISO sequence orthology

Genes annotated directly (2):
- Sav1 (salvador family WW domain containing 1): IAGP from MouseDO
- Ghr (growth hormone receptor): ISO PMID:19864451

Disease: colonic disease
A intestinal disease located in the colon.
Identifier: DOID:5353
Synonyms: colon disorder; colonic diseases
Parent terms: is a intestinal disease
Child terms with annotated genes: colitis (294); intestinal pseudo-obstruction (28); functional diarrhea (1); megacolon (118); shigellosis (5); diverticulitis of colon (2); sigmoid disease (1); functional colonic disease (21); Colonic Diverticulosis (2); Colorectal Neoplasms (4477)
